cellular defense response
Homo sapiens, Harmonizome dataset GO Biological Process Annotations 2025

A defense response that is mediated by cells. (Gene Ontology, GO_0006968)

Link: http://amigo.geneontology.org/amigo/term/GO:0006968
Set type: biological process
Association: gene-biological process associations from curated gene annotations
Measurement: association by literature curation

Genes (48):
ITK, CCR3, KIR2DL4, MNDA, RELA, HLA-G, RAB23, UMOD, NCF1, FOSL1, IL36R, VEZF1, CCR6, LOC102725023, C5AR1, KIR3DL2, CXCL9, PTK2B, LILRB2, ZNF148, FCMR, NCR2, LGALS3BP, CLEC5A, CCR5,
DCDC2, NCF2, TYROBP, CD5L, KLRC3, KLRG1, TCIRG1, LSP1, CX3CR1, KLRC2, NCR1, ADORA2A, BECN1, PPP1R9B, CCR9, CD300C, LBP, LY96, TRAT1, CXCR2, ITGB1, ZNF395, GNLY
